Organism: Macaca mulatta
Source: Gene Ontology annotations
Aspect: biological process
Evidence codes: IBA biological aspect of ancestor; IEA electronic annotation

Genes annotated directly (1):
- OGA (O-GlcNAcase): involved in, IBA

Genes annotated directly: involved in, IEA (6):
- A0A5F8A7H3
- ERP44 (endoplasmic reticulum protein 44)
- SNRPA1 (small nuclear ribonucleoprotein polypeptide A')
- ST6GALNAC3 (ST6 N-acetylgalactosaminide alpha-2,6-sialyltransferase 3)
- ST6GALNAC6 (ST6 N-acetylgalactosaminide alpha-2,6-sialyltransferase 6)
- ST8SIA3 (ST8 alpha-N-acetyl-neuraminide alpha-2,8-sialyltransferase 3)

Further genes annotated to more specific terms (276):
MGAT4D, ALG2, OST4, ADAMTS12, XYLT1, DPM2, MAN1C1, POMT1, MAN2A2, FKTN, GALNT16, ADAMTS20, ST8SIA1, GALNT3, B4GALT5, IDUA, POFUT4, B4GALT4, FBXO17, B4GALT6, B4GALT7, C1GALT1C1, FKRP, LARGE1, B3GALT6,
FBXO6, GLB1, NDST3, PMM1, MPDU1, ALG3, TMTC4, HEXA, GANC, HS2ST1, GNS, ST6GAL1, POMT2, GALNTL6, HS3ST5, GPC1, B3GNT8, ALG1, ST3GAL5, GALNT15, SLC10A7, NEU4, ALG11, ST3GAL3, LOC704947,
GALNT1, SGSH, HS3ST3A1, CNN3, CHST8, LOC699789, EOGT, ALG12, MGAT4B, SRD5A3, SLC35G6, A0A5F7ZJX0, DERL3, GALNT14, MANBA, POFUT3, B3GALT2, B3GNT5, ST3GAL2, CANT1, LOC715641, TMTC2, B3GNT4, GANAB, GCNT1,
CHST4, EDEM2, GALNT5, UBE2J1, HS6ST3, GALNT13, LOC722582, ST8SIA5, HS3ST2, RNF5, GALNT17, B4GALT3, MGAT2, CHST12, ST6GAL2, CHPF, STT3B, POGLUT2, NGLY1, UGDH, B3GLCT, HS3ST6, FUT9, FUT8, CHSY1,
GCNT2, MGAT5B, B3GAT1, CHST11, CHST6, HEXB, COLGALT1, B3GALT5, CHST13, CHST10, DSE, ALG9, B3GAT3, LIMK2, ANGPT1, ST6GALNAC2, GALNT7, GALNT18, FUT1, RFT1, HYAL4, MAN2B1, POMGNT2, MGAT1, BMPR2,
POGLUT1, POFUT1, GALNT4, B3GALT9, NCCRP1, A0A5F7ZUL7, TET3, COG7, NDST2, POMK, ADAMTS4, GALNT9, FAM20B, IDS, POFUT2, GLCE, SULF2, HS6ST2, UGGT1, GUSBA, CHSY3, KRTCAP2, POMGNT1, CHST9, B3GALT4,
ALG13, PXYLP1, B3GALNT1, MAN2A1, NDST1, CHST7, NPC1, XYLT2, ST3GAL1, CHST1, DAD1, YAF2, B4GALT1, OSTC, RPN2, FUT7, NEU2, DHDDS, TMTC3, NAGLU, DPAGT1, GALNT10, DOLPP1, CRPPA, HYAL1,
GALNT6, DSEL, C1GALT1, ENGASE, ST6GALNAC5, PGM3, B3GNT6, GXYLT2, HS3ST1, HPSE, MAN1A1, B3GALNT2, B3GNT9, UST, GXYLT1, MMP12, RNF185, HIF1A, CSGALNACT1, EXPH5, LOC114673061, FBXO44, B4GALT2, MOGS, TNIP1,
GALNT2, ALG8, COG3, DDOST, RPN1, EXT2, KIF17, PMM2, ST6GALNAC1, B3GNT3, EXTL1, GORAB, GNPTAB, MAN2B2, STT3A, NDUFA9, TUSC3, ST3GAL6, CHST14, BMPR1B, MAN1B1, LARGE2, MGAT4F, B4GAT1, IGF1,
MGAT4A, RXYLT1, APRT, GMPPB, ALG10, B3GALT1, GOLPH3, GAL3ST2, UGGT2, B3GNT2, SULF1, NDST4, EXT1, ST3GAL4, PRKCSH, ARSB, ST8SIA2, B3GAT2, FBXO2, ALG5, MGAT4E, ALG14, EDEM1, ST8SIA4, CHPF2,
MGAT5, TET2, HS3ST4, SLC35B2, MAN1A2, XXYLT1, PLOD3, NUS1, HS6ST1, GALNT12, EDEM3, CHST3, GALNT11, MAGT1, ST6GALNAC4, ALG6, CSGALNACT2, C1GALT1C1L, ENTPD5, TMTC1, MGAT4C, EXTL3, OGT, B3GNT7, TMEM258,
DPM1

GO term: glycoprotein metabolic process
The chemical reactions and pathways involving glycoproteins, a protein that contains covalently bound glycose (i.e. monosaccharide) residues; the glycose occurs most commonly as oligosaccharide or fairly small polysaccharide but occasionally as monosaccharide.
Identifier: GO:0009100
Synonyms: glycoprotein metabolism
Parent terms: is a protein metabolic process; is a carbohydrate derivative metabolic process
Child terms with annotated genes: proteoglycan metabolic process (79); glycoprotein catabolic process (37); protein deglycosylation (9); glycoprotein biosynthetic process (240); elastin metabolic process (2)
